GO term: DNA topoisomerase activity
Species: Rattus norvegicus
Database: Gene Ontology annotations
Description: Catalysis of the transient cleavage and passage of individual DNA strands or double helices through one another, resulting a topological transformation in double-stranded DNA.
Identifier: GO:0003916
Parent terms: is a nucleic acid conformation isomerase activity; is a catalytic activity, acting on DNA
Child terms with annotated genes: DNA topoisomerase type I (single strand cut, ATP-independent) activity (5); DNA topoisomerase type II (double strand cut, ATP-hydrolyzing) activity (3)
Aspect: molecular function
Evidence codes: IDA direct assay; IEA electronic annotation

Genes annotated directly (3):
- Top2a (DNA topoisomerase II alpha): enables, IDA PMID:11334111
- Top3a (DNA topoisomerase III alpha): enables, IEA
- Top3b (DNA topoisomerase III beta): enables, IEA

Further genes annotated to more specific terms (5):
Ly6h, Spo11, Top1, Top1mt, Top2b
